GO term: sequence-specific DNA binding
Species: Candida dubliniensis CD36
Database: Gene Ontology annotations
Description: Binding to DNA of a specific nucleotide composition, e.g. GC-rich DNA binding, or with a specific sequence motif or type of DNA e.g. promotor binding or rDNA binding.
Identifier: GO:0043565
Synonyms: sequence specific DNA binding
Parent terms: is a DNA binding
Child terms with annotated genes: telomeric repeat DNA binding (4); sequence-specific single stranded DNA binding (2); sequence-specific double-stranded DNA binding (12)
Aspect: molecular function
Evidence codes: IEA electronic annotation

Genes annotated directly: enables, IEA (15):
- ASH1 (DNA-binding transcription repressor)
- BRG1 (GATA-type transcription factor BRG1)
- CD36_11000 (uncharacterized protein)
- CD36_17070 (uncharacterized protein)
- CD36_52560 (uncharacterized protein)
- CD36_87570 (uncharacterized protein)
- CTA8 (stress-responsive transcription factor)
- FHL1 (Fhl1p)
- GLN3 (nitrogen-responsive transcriptional regulator)
- HAP31 (Hap31p)
- HCM1 (Hcm1p)
- MTLALPHA1 (putative MTL alpha 1)
- SFL2 (Sfl2p)
- SFU1 (Sfu1p)
- SKN7 (kinase-regulated stress-responsive transcription factor)

Further genes annotated to more specific terms (15):
- BRF1 (transcription factor TFIIIB subunit)
- CAP1 (DNA-binding transcription factor)
- CAS1 (ATP-dependent DNA helicase)
- CD36_10240 (transcription factor TFIIIC subunit)
- CD36_41800 (transcription factor TFIIIC subunit)
- MCM1 (transcription factor)
- POL1 (DNA-directed DNA polymerase alpha catalytic subunit)
- POL5 (DNA-directed DNA polymerase)
- RPO41 (DNA-directed RNA polymerase)
- SBP1 (Sbp1p)
- SWI4 (SBF complex DNA-binding subunit)
- SWI6 (transcriptional regulator)
- TBF1 (Tbf1p)
- TBP1 (TATA-binding protein)
- TEN1 (Ten1p)
